GO term: DNA polymerase processivity factor activity
Species: Gallus gallus
Database: Gene Ontology annotations
Description: An enzyme regulator activity that increases the processivity of polymerization by DNA polymerase, by allowing the polymerase to move rapidly along DNA while remaining topologically bound to it.
Identifier: GO:0030337
Synonyms: processivity clamp
Parent terms: is a enzyme activator activity
Aspect: molecular function
Evidence codes: IBA biological aspect of ancestor; IEA electronic annotation

Genes annotated directly (2):
- POLG2 (DNA polymerase gamma 2, accessory subunit): enables, IBA; IEA
- PCNA (proliferating cell nuclear antigen): enables, IEA; IBA
